microRNA set: MDM2/MDM4 family protein binding (GO:0097371)
Species: Rattus norvegicus
Database: miEAA, GO Annotations indirect mature

microRNAs (7):
rno-miR-181a-5p, rno-miR-27a-3p, rno-miR-30a-5p, rno-miR-30b-5p, rno-miR-30c-5p, rno-miR-34a-5p, rno-miR-98-5p
